GO term: positive regulation of endothelial cell chemotaxis to fibroblast growth factor
Species: Homo sapiens
Database: Gene Ontology annotations
Description: Any process that activates or increases the frequency, rate or extent of endothelial cell chemotaxis to fibroblast growth factor.
Identifier: GO:2000546
Parent terms: is a positive regulation of cell chemotaxis to fibroblast growth factor; is a regulation of endothelial cell chemotaxis to fibroblast growth factor; is a positive regulation of endothelial cell chemotaxis
Regulates: positively regulates endothelial cell chemotaxis to fibroblast growth factor
Aspect: biological process
Evidence codes: IDA direct assay

Genes annotated directly (3):
- FGF2 (fibroblast growth factor 2): involved in, IDA (occurs in endothelial cell of umbilical vein) PMID:16756958
- FGF18 (fibroblast growth factor 18): involved in, IDA (occurs in endothelial cell of umbilical vein) PMID:16756958
- FGF16 (fibroblast growth factor 16): involved in, IDA (occurs in endothelial cell of umbilical vein) PMID:16756958
